Organism: Xenopus laevis
Source: Gene Ontology annotations
Aspect: biological process
Evidence codes: IEA electronic annotation

Genes annotated directly: acts upstream of or within, IEA (10):
slc4a1.L, slc4a1.S, slc4a2.S, slc4a3.L, slc4a4.L, slc4a4.S, slc4a7.L, slc4a7.S, slc4a8.S, slc4a9.L

Further genes annotated to more specific terms (40):
glrb.S, clcn3.S, pacc1.L, bsnd.S, vdac1.S, clca3p.L, clcn5.L, clcn2.S, clca1.3.L, clcn6.L, clns1a.S, slc17a7.S, glra3.L, slc5a8.L, clca1.L, clcn3.L, clca4.L, slc5a5.L, glra2.S, clcn7.L, slc12a2.L, slc12a1.L, clns1a.L, clca1.2.L, gabra2.S,
glra2.L, cftr.L, gabra2.L, vdac1.L, clca3p.S, vdac3.L, gabrg2.L, lrrc8e.L, glrb.L, p2ry4.L, cftr.S, glra3.S, vdac2.S, slc12a3l.S, slc12a2.S

GO term: monoatomic anion transport
The directed movement of a monoatomic anion, into, out of or within a cell, or between cells, by means of some agent such as a transporter or pore. Monatomic anions (also called simple anions) are negatively charged ions consisting of exactly one atom.
Identifier: GO:0006820
Parent terms: is a monoatomic ion transport
Child terms with annotated genes: chloride transport (34); iodide transport (2); monoatomic anion transmembrane transport (10)
